microRNA set: ribonucleoside monophosphate biosynthetic process (GO:0009156)
Species: Homo sapiens
Database: miEAA, GO Annotations indirect mature

microRNAs (34):
hsa-miR-6744-3p, hsa-miR-4279, hsa-miR-1260a, hsa-miR-939-3p, hsa-miR-1976, hsa-miR-6742-3p, hsa-miR-378g, hsa-miR-1260b, hsa-miR-5571-5p, hsa-miR-1914-5p, hsa-miR-6878-3p, hsa-miR-4437, hsa-miR-7158-3p, hsa-miR-4680-5p, hsa-miR-6783-3p, hsa-miR-498-5p, hsa-miR-203b-3p, hsa-miR-597-5p, hsa-miR-23b-5p, hsa-miR-8079, hsa-miR-6813-3p, hsa-miR-212-5p, hsa-miR-6749-3p, hsa-miR-16-5p, hsa-miR-1343-3p,
hsa-miR-1224-3p, hsa-miR-592, hsa-miR-1245a, hsa-miR-532-3p, hsa-miR-6852-5p, hsa-miR-4757-5p, hsa-miR-6513-3p, hsa-miR-4674, hsa-miR-23a-5p
